Organism: Drosophila melanogaster
Source: Gene Ontology annotations
Aspect: biological process
Evidence codes: IMP mutant phenotype

Genes annotated directly (4):
- Cbp20 (cap binding protein 20): acts upstream of, IMP PMID:19632183
- AGO2 (Argonaute 2): acts upstream of, IMP PMID:19632183
- Cbp80 (cap binding protein 80): acts upstream of, IMP PMID:19632183
- Ars2 (Arsenic resistance protein 2): acts upstream of, IMP PMID:19632183

GO term: negative regulation of viral genome replication
Any process that stops, prevents, or reduces the frequency, rate or extent of viral genome replication.
Identifier: GO:0045071
Synonyms: down regulation of viral genome replication; down-regulation of viral genome replication; downregulation of viral genome replication
Parent terms: is a regulation of viral genome replication; is a negative regulation of viral process
Regulates: negatively regulates viral genome replication
